Organism: Escherichia coli K-12
Source: Gene Ontology annotations
Aspect: cellular component
Evidence codes: IDA direct assay; NAS non-traceable author statement

Genes annotated directly (5):
- dnaB (replicative DNA helicase): part of, NAS PMID:29202195
- priB (primosomal replication protein N): part of, NAS PMID:29202195
- dnaT (primosomal protein DnaT): part of, IDA PMID:15749022; NAS PMID:29202195
- dnaC (DNA replication protein DnaC): part of, NAS PMID:29202195
- priA (primosomal protein N'): part of, NAS PMID:29202195

GO term: DnaB-DnaC-DnaT-PriA-PriB complex
A protein-DNA complex consisting of the helicase loading complex DnaB-DnaC, replication restart proteins DnaT, PriA and PriB, and associated DNA. Involved in the restart of DNA replication after a stalled replication fork has been repaired.
Identifier: GO:1990158
Synonyms: DnaB-DnaC-DnaT-PriA-PriB preprimosome
Parent terms: is a pre-primosome complex
